# PMC8047323-Table 1.xlsx-FC LPS T24 Vs LPS T0 P 0 05 FC-GeneSymbol IRF6

Organism: Homo sapiens
Source: Enrichr library Rummagene transcription factors
Set type: gene sets mined from supplementary tables of open-access papers
Resource: https://rummagene.com/

Genes (335):
ABCA1, ABCA3, ABLIM1, ABR, ABTB2, ACOX1, ACP5, ACRBP, ACTN1, ADD3, ADIPOR2, AHCYL1, AKAP13, ANP32E, ANTXR2, APH1B, ARF3, ARF4, ARG1, ARL6IP5, ATF7IP, ATG16L2, ATOSA, ATP2C1, ATP5IF1,
AURKB, AZIN1, BCL11B, BCL2L11, BCR, BEX1, BEX2, BICRAL, BIN1, BIRC5, BLTP1, BORCS6, BORCS8, BST2, CALM2, CALM3, CALR, CAMK2D, CASP1, CBX6, CCDC69, CCHCR1, CCL2, CCNB1, CCPG1,
CD46, CD79A, CD82, CDC25C, CDCA3, CDHR4, CDK1, CDKN3, CDO1, CEBPD, CENPN, CEP152, CFB, CFLAR, CHEK1, CHI3L1, CILK1, CIZ1, CKM, COPA, COX7A1, CSN2, CTLA4, CTSF, CXCL16,
CYBRD1, CYP51A1, DAPL1, DDI2, DDX18, DDX39B, DEF6, DENND4B, DERA, DHX32, DLG3, DLGAP5, DMTN, DNAJC14, DOCK9, DOK1, DRAM1, DSTN, DUS2, E2F8, EDEM1, EEF1A1, EEF1A1P5, EHMT2, EIF4E,
ELOC, ESYT2, EZH1, F5, FABP5, FABP5P3, FAM89A, FBXO32, FCGR2A, FCGR2B, FCGR2C, FLOT1, FOLR1, FOXM1, FUCA1, G2E3, GAA, GATA2, GATA3, GBA1, GBP1, GBP2, GBP3, GIT2, GLUL,
GNAI2, GON4L, GPSM3, GPX7, GSN, GSR, GZMB, GZMH, H2AZ1, HBB, HBD, HBZ, HERC1, HEXA, HMBS, HMGCR, HOMER2, HOPX, HPS3, HSPA5, HSPH1, IFIT1, IFIT1B, IFRD2, IGFBP6,
INPP5A, INPP5B, IRF2BPL, ISG15, ITGB2, ITGB4, ITGB5, ITGB7, ITM2A, ITM2B, IVD, IVNS1ABP, KCNA5, KCTD20, KHDC4, KIF4A, KIF4B, KLF12, KLHDC2, KPNA2, LAG3, LAMP2, LEF1, LGALS3, LGALS8,
LRRC59, LRRK2, LTF, LY86, LY9, LYSMD2, MAN2A2, MAP2K6, MAP3K1, MAP3K3, MARCHF5, MCUR1, MEF2A, MELK, MGP, MGRN1, MIMS2, MINDY1, MINPP1, MLLT6, MMAB, MMP14, MND1, MPEG1, MSC,
MT1X, MT2A, MTCH1, MTFP1, MTG2, MTMR14, MYLIP, NALF2, NCOA4, NECAP2, NFATC3, NFATC4, NFE2L3, NME4, NPRL2, NSMAF, NUF2, OASL, ODAD1, OPRL1, P2RY10, PABPN1, PATZ1, PBK, PEA15,
PECAM1, PHF2, PIK3C2B, PIM1, PKIG, PLEKHO1, PLXND1, PNISR, PPA1, PPP1R3D, PRC1, PRDM1, PRDX2, PRR14L, PRXL2A, PRXL2B, PSTPIP1, PTCH1, PTGES3, PTPN6, PYCR1, PYGO2, RAD51, RAD51AP1, RAMP2,
RASA3, RASGEF1A, RCBTB2, RCSD1, RECQL4, RETN, RFLNB, RGL2, RGS10, RGS12, RGS14, RMI2, RUNX3, S100A10, S100A8, S100A9, SCAP, SDC2, SEC62, SELL, SEPTIN3, SERPINB10, SERPINF1, SGO1, SH2B1,
SIT1, SKI, SLC22A17, SLC30A5, SLC37A1, SLC46A2, SLC75A1, SLC9A7, SMAP2, SMUG1, SNX12, SOCS3, SPAG5, SQLE, SRPX2, SRSF6, SSH1, STAT3, STAT5B, STEAP3, SUFU, SUV39H2, TAB1, TBC1D22A, TCEANC,
THY1, TIAM1, TIMP1, TIPE2, TLR1, TLR6, TMBIM6, TMEM86B, TNFRSF1B, TNFSF13, TNRC6A, TPM2, TRAF3IP3, TRPM4, TSPAN33, TTC13, UBD, USP14, USP30, VCL, VIM, WDFY2, WDFY4, XCL1, XCL2,
YWHAB, YY1AP1, ZBTB10, ZDHHC15, ZDHHC8, ZNF251, ZNF467, ZNF512, ZSWIM8, ZYX

Study: PMC8047323
